# ameloblastoma

Organism: Homo sapiens
Source: Rat Genome Database disease ontology annotations
Evidence codes: EXP inferred from experiment

A cell type benign neoplasm that has material basis in odontogenic epithelium.

Genes annotated directly (2):
- BRAF (B-Raf proto-oncogene, serine/threonine kinase): EXP from CTD PMID:24859340
- SMO (smoothened, frizzled class receptor): EXP from CTD PMID:24859340

Identifier: DOID:0050894
Synonyms: ameloblastomas
Parent terms: is a cell type benign neoplasm; is a musculoskeletal system benign neoplasm; is a Odontogenic Tumors; is a Glandular and Epithelial Neoplasms
